# GO0010907 positive regulation of glucose metabolic process

Organism: Mus musculus
Source: miEAA, miRWalk GO mature

microRNAs (9):
mmu-let-7b-5p, mmu-miR-101a-3p, mmu-miR-145a-5p, mmu-miR-149-5p, mmu-miR-155-5p, mmu-miR-30e-5p, mmu-miR-709, mmu-miR-758-3p, mmu-miR-7b-5p
